Gene set: Thymocytes in Thymus
Species: Homo sapiens
Database: Enrichr library Descartes Cell Types and Tissue 2021
Set type: marker genes of a cell type
Resource: https://descartes.brotmanbaty.org/bbi/human-gene-expression-during-development/

Genes (405):
CTRB2, MYG1, RAB39B, KCNIP2-AS1, NUDT13, SKA3, MYH3, ZNF492, CCT6B, ZNF2, ABCC2, MT1E, ZNF184, THEMIS, ATG9B, NBPF3, ANKRD31, CLIC3, ILDR2, ZC3HAV1L, RNU6-101P, PGAM5, CHIT1, SRSF8, STRA6,
LIN37, SYT4, WHAMMP2, Y RNA, CXCL13, LIG4, LNP1, FAM229A, NWD2, HBB, NAPA-AS1, TRAJ20, SLC7A3, MKRN2OS, GRM1, CD96, CAPN5, RNF25, SETD6, HMGN1P5, ANAPC1P1, CORO1A, GRM3, ZBED10P, LINC01037,
LETM2, UGT3A2, PNRC2, SFRP5, ZNF833P, UNC119B, ENO1-IT1, RPS7P1, FRMPD2, OSER1-DT, CEP19, GALNT12, DOC2GP, EIF1AY, FAM86HP, BTBD19, CADM3, NUDT11, HKDC1, DBH, IRX1, RN7SL449P, ZSCAN21, NUP62CL, GSTZ1,
FBXO41, TIGIT, GTF2IP1, RAPGEFL1, MRGBP, SFR1, MGC2752, TAF9B, ERMN, SRRM3, PTH2R, CRYGS, RN7SL388P, ALMS1-IT1, LINC00648, ASLP1, SPATA21, TRBV28, DOLK, TNIP3, KBTBD4, CES4A, DXO, RDM1, ZNF699,
PHLDA3, HDDC3, CAPN10-DT, KHK, PRF1, EFCAB10, NBAT1, SHISA9, LRRC37A, AGBL3, RN7SL737P, RNU6-681P, ARHGEF39, GEMIN6, DUSP8, PGPEP1L, NANOS3, LRRC53, IL20RB-AS1, GLIPR1L2, NDUFC2-KCTD14, AK7, CHGB, ZKSCAN3, VMAC,
LTA, COPRS, TRGC2, KCNK17, CACNA1B, NDNF, CDKN2B-AS1, SLC38A5, H3C4, COQ3, RNU12, KLRC4-KLRK1, APOM, PGAM1, ZNF181, PYGM, RLIG1, SNOU13, BBS10, CLCN2, NIM1K, FABP3, RN7SL349P, RPS14P3, MIR646HG,
POU4F1, CALCB, ATP6V1G2, FAM151B, ZNF547, FRZB, LRRC37BP1, CCT4P2, NOL4, CA12, CPT1B, BEND4, IL9RP3, ATP8B3, ZP1, ZNF763, SPACA9, SLC35C1, SPINK2, PCSK4, PSMA8, CAPN11, IL2, RPL5P4, MSL3B,
HSD11B1L, SRP14-DT, FRAT2, NAB2, LYSMD1, NMU, PITRM1-AS1, ZNG1F, ACTN1-DT, TFR2, FIBP, DHX58, LINC00629, ZNF283, NUDT7, TIGD7, CASTOR1, SLC16A13, CCNI2, WHR1, NYAP2, PRR7, TMEM44-AS1, TIGD1, RBP4,
RN7SL559P, ELFN2, BEX2, SULT1B1, FAM194C, TMEM184A, TSFM, RTP5, SDAD1P1, RTN4R, UBIAD1, E2F3-IT1, GVINP1, KLRK1, TRGC1, NOP56P1, CD40LG, LINC00863, RPL13AP5, IL10RB-DT, KDM4A-AS1, CRYBG2, EMBP1, NSUN7, GLYCTK,
CTLA4, IFIT5, CNGB3, HMGB1P41, AOX3P, GPA33, CFAP119, LRRC38, CCL28, KIF5A, SFTPB, RIBC2, PHKG1, KLRB1, CLEC2B, CFTR, ZNF28, PHGDH, PFKFB1, GDF15, MAP10, MTCP1, NLGN3, NKAIN1, GRM7-AS3,
RN7SL166P, TRAPPC2, MKRN3, ZNF219, AGAP4, SKA1, BFSP2, HMGN4, RNU6-826P, ELMO3, GYPE, ZNF140, ST3GAL6-AS1, ZNF316, ZFP1, ESRP2, PLK4, TEX11, LINC00467, TONSL, PRR25, GULOP, ZNF646, NR1D1, SNORA37,
ACTA1, PXYLP1, DDX12P, BEST3, ARHGAP19-SLIT1, FAM178B, DGCR11, ACSBG1, ADGRF3, ZNF491, SLC23A1, HMGB1P3, HEATR4, SNORA7, LINC00954, ISY1-RAB43, UPK2, PROCA1, C11orf71, CDH20, LIN28B, NCR3LG1, RPL37P2, CDHR1, DNTT,
SNORA51, ZNF548, AP5B1, NLE1, RGL4, NOTUM, EOMES, ANKRD20A14P, TMSB15B, IRAG1, UBASH3A, DOK2, PEX39, RPL13AP20, MT1H, ZNF530, ORC1, RN7SL743P, C9, CACNB1, CCDC51, ACAP2-IT1, RGS9, FSBP, CACNA1C-AS1,
MIR4453, TSEN34, NAIP, LINC00663, KICS2, HCG27, RPSAP52, PTGDR2, TTC24, DYNLT2, STPG1, GUSBP4, WEE2-AS1, ZBED8L, LINC00539, RIMS1, NDUFB8, THA1P, WDR5B, SHC4, MANEA-DT, NEIL3, S1PR3, TAF5, FLJ20373,
PPP1R3F, MYOM2, MIR3687, MYCBP, VMA22, ALG10, A2ML1-AS1, PRR22, LINC01003, SLC8A2, RNU4-50P, ZNF543, BNIPL, H2AC17, RN7SL443P, POMC, ZNF202, KLRC3, IRGM, NMB, RNU11, RN7SL378P, ZSCAN20, FDXR, ATP6V1E2,
SLC6A20, MT1X, SLC9A9-AS1, ZNF805, LZTFL1, FAM238A, VIPR1, SPA17, GZMA, PPP1R14C, RN7SL364P, RFX8, SAXO2, XCL1, UMODL1, TSHR, ZNF20, SLCO4C1, NUDT17, TM4SF19, ZFAND2B, TMEM79, FSD1, PRSS3, KCNK1,
FUT9, U3, CEP164P1, SNHG10, CHTF18
